# cholesterol transport involved in cholesterol storage

Organism: Canis lupus familiaris
Source: Gene Ontology annotations
Aspect: biological process
Evidence codes: IBA biological aspect of ancestor; IEA electronic annotation

The directed movement of cholesterol into cells that is part of their accumulation and maintenance.

Genes annotated directly (1):
- STARD4 (StAR related lipid transfer domain containing 4): involved in, IBA; IEA

Identifier: GO:0010879
Parent terms: is a lipid transport involved in lipid storage; is a cholesterol transport; part of cholesterol storage
